CTD Gene-Chemical Interactions
Organism: Homo sapiens
Source: Harmonizome
Chemical-gene interactions curated from literature

BAX, BCL2, CASP3, CASP9, CYCS (cajanol; A flavonoid that has formula C17H16O6. (Chemical Entities of Biological Interest Ontology, CHEBI_70034))
ASIC5 (Diminazene; A triazene derivative that is triazene in which each of the terminal nitrogens is substituted by a 4-carbamimidoylphenyl group. (Chemical Entities of Biological Interest Ontology, CHEBI_81724))
AKT1, P2RY1, TP53 (bisindolylmaleimide IX)
GABRA1, GABRB2, GABRG2 (Bemegride)
IL2, IL4, IL5 (muconomycin A)
NR1I2 (Metolazone)
KCNH2 (azimilide; An imidazolidine-2,4-dione that has formula C23H28ClN5O3. (Chemical Entities of Biological Interest Ontology, CHEBI_34545))
CHRNA4, CHRNB2 (decamethonium; A quaternary ammonium ion that is a depolarising muscle relaxant whose structure comprises a decane-1,10-diamine core in which each amino group carries three methyl substituents. (Chemical Entities of Biological Interest Ontology, CHEBI_41934))
FABP1, PPARA, PPARG (tesaglitazar)
GNAT3 (SC 45647)
CASP3, NUDT10, NUDT2, TH (diadenosine tetraphosphate)
IL6, MPO, NOS2, PTGES, RELA, TNF (arvelexin)
PDE4A (bromacil; A racemate consisting of equimolar concentrations of (R)- and (S)-bromacil. (Chemical Entities of Biological Interest Ontology, CHEBI_3177))
AHR, IL6 (AG-879)
AKR1B1, PTGR1 (2,4-nonadienal)
PTGS1, SOD2 (valerylsalicylate)
GSTA1 (GS-Succ-BP)
FBN1, PTGS1, PTGS2, TNF (Thromboxane A2; A thromboxane which is produced by activated platelets and has prothrombotic properties: it stimulates activation of new platelets as well as increases platelet aggregation. (Chemical Entities of Biological Interest Ontology, CHEBI_15627))
EPHX1 (araldite)
CYP27A1 (zymosterol; A 3beta-sterol that has formula C27H44O. (Chemical Entities of Biological Interest Ontology, CHEBI_18252))
CYP1A2, CYP2A6, CYP2E1, PCNA (estragole; An olefinic compound that has formula C10H12O. (Chemical Entities of Biological Interest Ontology, CHEBI_4867))
CASP3, CASP7, PARP1 (OSW 1)
BAX, BCL2, CACNA1G, CASP9, PARP1 (Ytterbium; A lanthanoid atom that has formula Yb. (Chemical Entities of Biological Interest Ontology, CHEBI_33381))
SLC14A1 (methylurea)
AKR1C1, AKR1C2, AKR1C3, AKR1C4 (cloxazolam)
NR5A1, NR5A2 (GSK 8470)
CHRNA4, CHRNB2, CYP19A1, ESR1, GRIN2A (Allura Red AC Dye)
KCNH2 (panaxadiol)
MPO (2,3-dimethylhydroquinone)
HSD11B1, HSD11B2, HSD3B1, PANX1, SGK1 (Carbenoxolone)
